regulation of neutrophil migration
Danio rerio, Gene Ontology annotations

Any process that modulates the frequency, rate or extent of neutrophil migration.

Identifier: GO:1902622
Parent terms: is a regulation of leukocyte migration
Regulates: regulates neutrophil migration
Child terms with annotated genes: regulation of neutrophil chemotaxis (5); negative regulation of neutrophil migration (2); positive regulation of neutrophil migration (4); regulation of neutrophil extravasation (1)
Aspect: biological process
Evidence codes: IGI genetic interaction; IMP mutant phenotype

Genes annotated directly (6):
- myd88 (MYD88 innate immune signal transduction adaptor): acts upstream of or within, IMP PMID:33659250
- ptpn6 (protein tyrosine phosphatase non-receptor type 6): acts upstream of or within, IMP PMID:36645087
- tlr2 (toll-like receptor 2): acts upstream of or within, IMP PMID:33659250
- zbtb16a (zinc finger and BTB domain containing 16a): acts upstream of or within, IGI with ZFIN:ZDB-CRISPR-250911-11, ZFIN:ZDB-CRISPR-250911-8 PMID:40540650
- zbtb16b (zinc finger and BTB domain containing 16b): acts upstream of or within, IGI with ZFIN:ZDB-CRISPR-250911-11, ZFIN:ZDB-CRISPR-250911-8 PMID:40540650
- zmp:0000000936 (zmp:0000000936): acts upstream of or within, IMP PMID:36389773

Further genes annotated to more specific terms (7):
c3a.1 cftr gnb1a il6r inpp5d inppl1a ripor2
